Gene class: Growth arrest
Species: Homo sapiens
Database: Human Protein Atlas

Genes (18):
- GADD45A (growth arrest and DNA damage inducible alpha)
- KMT2E (lysine methyltransferase 2E (inactive))
- DDIAS (DNA damage induced apoptosis suppressor)
- MTBP (MDM2 binding protein)
- DDIT3 (DNA damage inducible transcript 3)
- VASH1 (vasohibin 1)
- BRINP1 (BMP/retinoic acid inducible neural specific 1)
- CGRRF1 (cell growth regulator with ring finger domain 1)
- GAS1 (growth arrest specific 1)
- NUPR2 (nuclear protein 2, transcriptional regulator)
- BRINP2 (BMP/retinoic acid inducible neural specific 2)
- HEPACAM (hepatic and glial cell adhesion molecule)
- CGREF1 (cell growth regulator with EF-hand domain 1)
- PRNP (prion protein (Kanno blood group))
- SGSM3 (small G protein signaling modulator 3)
- BRINP3 (BMP/retinoic acid inducible neural specific 3)
- EIF2AK4 (eukaryotic translation initiation factor 2 alpha kinase 4)
- GAS2 (growth arrest specific 2)
